Organism: Homo sapiens
Source: Harmonizome dataset MotifMap Predicted Transcription Factor Targets
Set type: transcription factor
Association: target gene-transcription factor associations predicted using known transcription factor binding site motifs
Measurement: association by computational motif search

Genes (1315):
A1BG-AS1, AARS1, AASDHPPT, AATF, ABCA13, ABCA17P, ABCA2, ABCB6, ABCC3, ABR, ABTB1, ABTB3, ACSS1, ACVR2B, ADA2, ADAM11, ADAM33, ADAM8, ADAMTS4, ADAMTS9, ADAMTS9-AS2, ADAP2, ADCY4, ADGRA2, ADGRB2,
ADGRD2, ADIPOR1, ADNP2, ADORA2A, ADRA2C, AEBP1, AFF2, AFG3L1P, AGBL1-AS1, AGPAT3, AGT, AGTR1, AGTRAP, AHRR, AIMP2, AK4, AKAP11, AKR1A1, ALDH1B1, ALDH3B1, ALDH3B2, ALOX12, ALPL, ANGPTL6, ANKDD1A,
ANKLE2, ANKRD13B, ANKRD33, ANKRD33B, ANKRD37, ANKRD63, ANO9, ANP32B, APBA2, APCDD1L, APEH, AQP10, AQP2, ARC, ARHGAP28, ARHGEF7, ARL4C, ARMC2, ARPP21, ASB1, ASB18, ASIC2, ASPRV1, ATF4, ATG4B,
ATP10A, ATP1B2, ATP6AP1L, ATP6V0A1, ATP6V0B, ATP9A, AUTS2, AXL, B3GALT5, B3GNT9, B4GALNT3, B4GALT2, BACE2, BACH2, BAHD1, BAIAP2, BAIAP2-DT, BARX1, BAX, BCAS3, BCKDHA, BCKDK, BCL3, BCL7A, BCORL1,
BCR, BEST2, BICC1, BIRC7, BLOC1S1, BLOC1S1-RDH5, BMP2, BOC, BOD1L2, BOP1, BORCS8, BPIFB1, BRAF, BRD4, BRICD5, BRIX1, BRSK2, BTG4, BTK, C11orf24, C1orf94, C1QC, C1QTNF1, C1QTNF12, C1R,
C2CD2, C2CD4A, C3, C3orf18, C5orf47, C8orf58, CA12, CA14, CA4, CA7, CABLES1, CACNA1D, CACNA1G-AS1, CACNA1H, CACNA1I, CACNA2D4, CALB2, CAMK1D, CAMK2A, CAMK4, CAMTA1, CAMTA2, CARD9, CAST, CASZ1,
CAV1, CBLC, CCAR1, CCBE1, CCDC120, CCDC177, CCDC190, CCDC197, CCDC59, CCL24, CCN2, CCNQ, CD2, CD36, CD3D, CDA, CDC16, CDC42EP5, CDCA3, CDH4, CDK11B, CDK16, CDK8, CELF3, CELSR1,
CENPB, CENPF, CEP170B, CEP68, CEP95, CFAP100, CFAP65, CH25H, CHERP, CHMP1A, CHRM2, CHST8, CHTF18, CHURC1-FNTB, CIB4, CIITA, CIMAP1A, CISH, CLBA1, CLDN14, CLDN7, CLTCL1, CMIP, CNGA3, CNNM4,
COBL, COL16A1, COL18A1, COL1A1, COL27A1, COL4A6, COL9A3, COPS7A, COQ8A, COQ8B, CORO2B, COX10, COX6A2, CPLX3, CPSF1, CPSF3, CPSF4L, CPT1C, CREB3L2, CREB5, CRISPLD2, CSPG4, CT62, CTC1, CTDNEP1,
CTIF, CTLA4, CXorf49B, CYBC1, CYFIP1, CYFIP2, CYP11A1, CYP27B1, CYP2W1, CYP4F22, DAAM2, DAB1, DAGLA, DAXX, DCAF4, DCAF5, DCLRE1C, DCPH1, DCUN1D4, DCXR, DDB1, DDX11, DDX12P, DDX21, DDX31,
DDX42, DDX46, DEGS2, DENND6B, DGKD, DHDDS, DHODH, DHRS3, DHRS4L2, DHX34, DHX35, DHX40, DHX58, DIDO1, DIP2C, DIS3L2, DISP3, DLEC1, DLGAP4, DMKN, DMRT1, DMRT3, DMRTB1, DMTN, DNAH1,
DNAH11, DNAH3, DNAH9, DNAJA4, DNAL4, DNASE1, DNM2, DNPH1, DOCK10, DOK7, DPCD, DPP10, DPP7, DRAP1, DSC2, DSCR9, DSG1, DTNB, DUS1L, DUSP23, DUSP9, DVL1, DYNC2H1, DYRK2, DYRK4,
E2F8, EBF1, EBF3, ECE2, ECHDC3, ECPAS, EEF1B2, EEF1DP3, EEPD1, EFHC1, EFNA1, EFNB1, EGFL7, EHMT1, EIF3J, EIF4EBP3, ELAC1, ELAPOR1, ELAVL4, ELMOD3, EMID1, EMILIN1, EML1, EML2, ENO1-AS1,
ENO3, ENTPD6, EOLA1, EPHA1-AS1, EPO, EPS8L1, ERAS, ERBB3, ERCC2, ERCC6L2-AS1, ERFE, ERLIN1, ESR2, ESRRA, ESYT2, ESYT3, ETFB, ETS2, EVA1C, EVI5L, EVL, EXOC3L2, EXOSC2, EZR-AS1, FAM135B,
FAM174C, FAM47E, FAM47E-STBD1, FARP1, FASTK, FASTKD2, FAT2, FBXL2, FBXL9P, FBXW8, FDX2, FDXR, FEN1, FER1L5, FGF9, FGFR3, FGR, FHIP2B, FHL1, FIBCD1, FKBP10, FKBP11, FKSG29, FLI1, FLJ33534,
FLJ37035, FLYWCH1, FMNL1, FNBP1, FOXA3, FOXD3, FOXK1, FOXN3-AS2, FOXO3, FOXP4, FOXR1, FREM3, FSCN2, FSD1L, FSTL3, FXYD4, G6PC3, GABARAPL2, GADD45B, GALNT15, GALNT2, GALNT6, GALNTL6, GAMT, GAR1,
GARRE1, GAS6, GATAD2A, GCM2, GDNF-AS1, GFI1, GGT6, GGT7, GIMAP2, GLDN, GLIS1, GLRX5, GNL3, GPA33, GPI, GPR135, GPR20, GPRIN2, GPT2, GRIA1, GRIK1, GRIK4, GRIN2A, GRIN2C, GRK6,
GRM6, GRTP1, GSEC, GSN, GSX2, GTPBP10, GUCY2EP, H3P6, HABP2, HACL2, HAGH, HAGHL, HAMP, HAPSTR1, HAS3, HAUS7, HCCAT5, HCFC2, HCG11, HDGFL2, HECTD3, HERC5, HERPUD1, HES5, HES6,
HEXB, HGFAC, HGS, HHIP, HID1, HIF3A, HIRA, HK1, HMG20B, HNF4A, HOMER3, HOXB3, HOXB8, HOXD10, HPCA, HRC, HRH3, HS3ST6, HSP90AB1, HSPG2, HTR1E, HVCN1, HYAL3, HYOU1, ICAM3,
IER5L, IFI30, IFIT5, IFT27, IFT54, IFT81, IGDCC3, IGF1R, IGFBP1, IGSF21, IGSF9B, IHO1, IKZF3, IL1R1, IL1R2, IL1RAPL1, IL34, IL36R, ILF3, INF2, ING2, INIP, INTS1, IPO13, IPO5,
IPPK, IQCJ, IQCJ-SCHIP1, IRF3, IRX3, ISY1-RAB43, ITGA6, ITGB1BP1, ITGB5, ITPA, ITPK1-AS1, JAKMIP3, JDP2, KANK1, KANSL1-AS1, KAZN, KCNC1, KCNH2, KCNJ6, KCNJ9, KCNMA1, KCNQ2, KCNS3, KCNU1, KDM1B,
KDM3A, KDM4B, KIF13A, KIF16B, KIF1A, KIF1B, KIF26B, KIF2A, KIFC3, KLF15, KLHL29, KLHL30, KLHL38, KLHL5, KRT13, KRT31, KRT33A, KRT33B, KRT35, KRT80, KRT86, KRTAP10-4, KRTAP21-2, KRTCAP2, KSR1,
LARP1, LASP1NB, LBX2, LCLAT1, LCN15, LDHA, LENG9, LFNG, LGALS7, LGALS9, LHFPL2, LHPP, LHX9, LILRA1, LILRA2, LILRA5, LINC00324, LINC00336, LINC00601, LINC00671, LINC00898, LINC02381, LINGO3, LIPE-AS1, LLGL2,
LMF1, LMO7, LMTK1, LOC100128239, LOC100130705, LOC100133315, LOC143666, LOC200772, LOC283692, LOC284865, LOC284950, LOC286370, LOC339529, LOC341056, LOC388282, LOC554174, LOC642846, LOC728024, LOC728752, LOC728989, LPIN1, LPL, LRFN4, LRFN5, LRMDA,
LRP3, LRRC27, LRRC3, LRRC3B, LRRC43, LRTM2, LSG1, LTBP4, LTO1, LYAR, MAK, MAN2C1, MANEAL, MAP1S, MAP6, MAP7D3, MAPK8, MAPK8IP1, MAPKAP1, MAPKBP1, MAPRE1, MAPRE2, MATK, MATN2, MB,
MBTPS2, MCMDC2, MCOLN1, MCRIP1, MCRIP2, MDH2, MDM2, MDM4, MED16, MED28, MEGF8, MEIOC, MEIS3, MESP2, METRNL, MEX3B, MGC39545, MGME1, MGMT, MIAT, MIB2, MICAL2, MICAL3, MID1IP1, MIER2,
MIGA2, MIIP, MINDY4, MIR106A, MIR1178, MIR1244-2, MIR1249, MIR132, MIR139, MIR140, MIR142, MIR155HG, MIR1909, MIR193B, MIR200B, MIR202, MIR216A, MIR2392, MIR29B1, MIR337, MIR3618, MIR3684, MIR3909, MIR411, MIR4265,
MIR4270, MIR4287, MIR4289, MIR4291, MIR4314, MIR4470, MIR4472-1, MIR452, MIR4540, MIR4635, MIR4674, MIR4688, MIR4695, MIR4739, MIR503HG, MIR545, MIR548A2, MIR548AI, MIR634, MIR636, MIR661, MIR770, MIR9-3, MIR92B, MKRN1,
MLLT6, MLPH, MNX1, MON2, MPDU1, MPHOSPH10, MPHOSPH9, MPPE1, MPRIP, MRC2, MRPL15, MRPL22, MRPL28, MRPS23, MSH4, MSL3, MTHFD1L, MTMR12, MTMR14, MUC2, MVK, MXD4, MYBPC3, MYBPH, MYCBPAP,
MYD88, MYH11, MYL5, MYLK2, MYO1A, MYO1C, MYO5C, MYOCD, MYOM2, MYT1, MYT1L, NAB2, NAMA, NBEA, NDUFAF6, NDUFB9, NDUFS7, NDUFV3, NECAP2, NET1, NFE2L1, NHERF4, NHP2, NHS, NHSL1,
NHSL3, NIBAN3, NIPAL3, NIT1, NKX1-2, NKX2-3, NOL11, NOL3, NOL6, NOMO2, NPAS2, NPEPL1, NPLOC4, NPM1, NRDC, NSD1, NSD2, NT5C, NTN3, NTRK1, NUDC, NXPH1, OBSCN, OPLAH, OPN1LW,
OPRD1, OR9I1, OXR1, P4HTM, PA2G4, PACRGL, PAICS, PALD1, PAPLN, PARP10, PARP4, PARP9, PARVA, PARVB, PBDC1, PBX4, PCBP1, PCBP2, PCCA, PCDHA10, PCED1B-AS1, PCIF1, PCNX2, PCNX3, PCSK6,
PDCD5, PDE3B, PDE4A, PDE8A, PDGFA, PDK2, PDLIM7, PDXK, PDZD2, PFKFB3, PFKL, PFKP, PFN3, PGAP2, PGAP3, PGCKA1, PGM5-AS1, PHACTR3, PHC2, PHF19, PHF20, PHF3, PHLDB1, PHLDB3, PHPT1,
PI16, PI3, PID1, PIGU, PILRA, PIM3, PITPNC1, PITRM1, PIWIL2, PIWIL4, PKNOX2, PLA2G6, PLAG1, PLCB2, PLEKHF1, PLEKHF2, PLEKHG3, PLP1, PLPP4, PLS1, PMS2, PNCK, PNLDC1, PNLIPRP2, PNN,
PNPLA3, PNPO, POFUT4, POGLUT1, POLA1, POLI, POLL, POLR1G, POLR2H, POLR3G, POLRMT, POMC, POR, POU2F2, POU2F3, PPARGC1B, PPIB, PPIF, PPP1R13B, PPP1R18, PPP1R3G, PPP1R9A, PPP6R2, PRAM1, PRDM2,
PRDX2, PRKAG2, PRKCE, PRR5, PRR5-ARHGAP8, PRSS21, PRSS33, PRSS53, PSAT1, PSEN2, PSMB10, PSMB3, PSMC6, PTBP3, PTCD2, PTK2B, PTMA, PTPRF, PTPRVP, PUS1, PVALB, QRICH2, RAB11FIP1, RAB11FIP4, RAB3B,
RAB43, RAB8A, RABEP1, RABEP2, RACK1, RAD9A, RALB, RAP1GAP2, RAP2A, RAP2B, RARA, RBFOX1, RBM15B, RBM4, RBP4, RCVRN, RDH5, REN, RENBP, REPIN1, RER1, RERE, RET, REXO1, RFX3,
RGS12, RGS2, RGS3, RGS9, RHBDF1, RHOA, RHOBTB2, RHOT2, RIMOC1, RIPK1, RLF, RLIG1, RMND5B, RNASE10, RNF216-IT1, RNF223, RNF43, RNH1, RNPEPL1, RPL10, RPLP1, RPN2, RPRD1B, RPS19, RPS6KA1,
RPS9, RPSA, RRAD, RRAGC, RRBP1, RRM2, RRP12, RSL1D1, RSPH14, RUFY3, RUNX2, S100A14, S100A5, SACK1A, SACK1F, SACK1H, SARDH, SCAMP1, SCARF2, SCCPDH, SCMH1, SCN3B, SCN8A, SCRIB, SDHD,
SDK2, SDS, SEC11C, SEC16A, SEC24D, SECISBP2, SEH1L, SELENOM, SELENOO, SEMA3C, SEMA6D, SENP1, SENP3, SENP3-EIF4A1, SEPT5-GP1BB, SEPTIN11, SEPTIN9, SERHL2, SERPINE3, SERTM1, SETD4, SETD6, SFT2D2, SFT2D3, SFXN2,
SGSM2, SH2B3, SH3BP2, SH3RF3, SHISA3, SHMT2, SHPK, SHROOM2, SIGIRR, SIM2, SIPA1L3, SIRT1, SLAMF9, SLC12A4, SLC12A5, SLC12A9, SLC17A4, SLC17A9, SLC19A1, SLC20A1, SLC22A1, SLC22A23, SLC25A19, SLC25A25, SLC25A41,
SLC25A42, SLC26A2, SLC2A4RG, SLC2A8, SLC31A2, SLC35A2, SLC35E3, SLC35G2, SLC37A3, SLC38A10, SLC39A7, SLC39A9, SLC43A1, SLC43A2, SLC44A3, SLC47A2, SLC4A2, SLC4A3, SLC6A13, SLC6A8, SLC71A1, SLC71A2, SLC9A1, SLCO2B1, SLIT1,
SLIT2-IT1, SLITRK2, SMAD1, SMAD3, SMAD4, SMCHD1, SMIM1, SMIM11, SMIM45, SMYD2, SNAI1, SNAP29, SNCAIP, SNORA26, SNORA71D, SNORD104, SNORD112, SNORD50B, SNORD74, SNRNP48, SNTA1, SNTG2, SNX32, SOCS3, SORD,
SOX11, SP6, SPACA9, SPACDR, SPAG5, SPATA13, SPEG, SPNS2, SPON1, SPPL2B, SPRED1, SPRYD4, SPSB4, SSB, SSBP4, SSH3, SSPOP, ST14, ST3GAL4, ST6GAL1, ST8SIA5, STAT5A, STEAP3, STMN1, STOML3,
STPG4, STRA6, STX18, STX8, SULT1A1, SULT4A1, SUN1, SUPT5H, SUPV3L1, SUV39H2, SYN2, SYNGR3, SYNJ2, SYNRG, SYT17, TAAR5, TAF1C, TAF4, TAF6L, TAFA3, TAGAP, TANGO2, TAOK3, TAPBP, TARP,
TATDN2, TBC1D1, TBC1D10B, TBC1D24, TBX19, TBX3, TBX4, TCAP, TCEA2, TCEANC, TCERG1, TCF15, TCOF1, TDP1, TDRD1, TEAD4, TEF, TENM3, TESMIN, TGFBR3L, TGM2, THAP2, THNSL2, THSD7B, TIGD2,
TIMD4, TJP3, TK1, TKT, TLE6, TM9SF1, TMC7, TMCC2, TMED1, TMED11P, TMED3, TMEM108, TMEM132E, TMEM145, TMEM185A, TMEM200B, TMEM235, TMEM253, TMEM268, TMEM273, TMEM52, TMEM54, TMEM79, TMEM94, TNFAIP1,
TNFAIP2, TNFRSF11A, TNFRSF4, TNFRSF8, TNFSF11, TNK2, TNS1, TOGARAM1, TOMM5, TOP1P2, TOR1A, TOR4A, TP73, TPCN1, TPRG1, TPSB2, TRAC, TRAF3, TRAF3IP2, TRAM2, TRAP1, TRGC2, TRIM28, TRIM66, TRIM71,
TRIOBP, TRIP4, TRIP6, TRMT11, TRPM2, TRPM8, TRPV3, TSC2, TSC22D4, TSHZ1, TSN, TSPAN4, TSPAN9, TSPOAP1-AS1, TTC7A, TTC9B, TTLL13, TTLL2, TTN, TTYH2, TTYH3, TUB, TUBB3, TUBGCP2, TUBGCP6,
TXLNA, TXLNG, TXN2, UBA1, UBA52, UBAP2, UBE2B, UBE2I, UBE2U, UBE2V2, UBE4B, UBXN10, UFSP1, UGT8, UHRF1, UMODL1, UNC5B, UNC5D, UOX, USE1, USP15, USP35, USP43, USP7, UTP18,
VAC14, VKORC1, VMA22, VMAC, VPS16, VPS18, VPS28, VPS35L, VPS52, VPS53, VSX1, VWA3B, VWF, VXN, WARS1, WASF3, WASHC2C, WASHC5, WDR27, WDR3, WDR36, WDR37, WDR43, WDR83, WDR86-AS1,
WDR90, WEE1, WNT16, WNT2B, WNT5B, WNT7B, WWP2, XKR4, XRN2, YJEFN3, YPEL2, ZAP70, ZBTB17, ZC3H18, ZCCHC7, ZDHHC18, ZDHHC8, ZFHX2, ZFP90, ZFPM1, ZMIZ1, ZNF106, ZNF133, ZNF446, ZNF467,
ZNF503-AS2, ZNF541, ZNF574, ZNF618, ZNF628, ZNF653, ZNF7, ZNF74, ZNF771, ZNF875, ZNRF2, ZNRF3, ZP1, ZSCAN2, ZXDB

Gene set: USF
